# RP11-17E2.2

Organism: Homo sapiens
Source: miEAA, NPInter mature

microRNAs (1):
- hsa-miR-106a-3p
